# nuclear polyadenylation-dependent rRNA catabolic process

Organism: Aspergillus nidulans FGSC A4
Source: Gene Ontology annotations
Aspect: biological process
Evidence codes: IBA biological aspect of ancestor; IEA electronic annotation

The chemical reactions and pathways occurring in the nucleus and resulting in the breakdown of a ribosomal RNA (rRNA) molecule, including RNA fragments released as part of processing the primary transcript into multiple mature rRNA species, initiated by the enzymatic addition of a sequence of adenylyl residues (polyadenylation) at the 3' end the target rRNA.

Genes annotated directly (5):
- ANIA_03657 (exosome catalytic subunit DIS3): involved in, IEA
- ANIA_06111 (exosome non-catalytic core subunit RRP45): involved in, IBA; IEA
- ANIA_10406 (exosome non-catalytic core subunit RRP4): involved in, IBA; IEA
- ANIA_11250 (exosome non-catalytic core subunit CSL4): involved in, IEA
- rai1: involved in, IEA

Genes annotated directly: involved in, IBA (4):
ANIA_06244, ANIA_04617, ANIA_01944, ANIA_05001

Identifier: GO:0071035
Parent terms: is a nuclear RNA surveillance
